Rhinopithecus roxellana: curated Gene Ontology annotations
Source: UniProt-GOA
Evidence codes: ISS sequence or structural similarity

RNA nuclease activity (molecular function, GO:0004540)
- ANG (Angiogenin): enables, ISS

actin binding (molecular function, GO:0003779)
- ANG: enables, ISS

copper ion binding (molecular function, GO:0005507)
- ANG: enables, ISS

heparan sulfate proteoglycan binding (molecular function, GO:0043395)
- APOE (Apolipoprotein E): enables, ISS

heparin binding (molecular function, GO:0008201)
- ANG: enables, ISS
- APOE: enables, ISS

identical protein binding (molecular function, GO:0042802)
- APOE: enables, ISS

insulin-like growth factor receptor binding (molecular function, GO:0005159)
- IGF1 (Insulin-like growth factor 1): enables, ISS

low-density lipoprotein particle receptor binding (molecular function, GO:0050750)
- APOE: enables, ISS

protein homodimerization activity (molecular function, GO:0042803)
- ANG: enables, ISS

signaling receptor binding (molecular function, GO:0005102)
- ANG: enables, ISS

tRNA-specific ribonuclease activity (molecular function, GO:0004549)
- ANG: enables, ISS

alphav-beta3 integrin-IGF-1-IGF1R complex (cellular component, GO:0035867)
- IGF1: part of, ISS

angiogenin-PRI complex (cellular component, GO:0032311)
- ANG: part of, ISS

basement membrane (cellular component, GO:0005604)
- ANG: located in, ISS

cytoplasm (cellular component, GO:0005737)
- ANG: is active in, ISS

endocytic vesicle (cellular component, GO:0030139)
- ANG: located in, ISS

exocytic vesicle (cellular component, GO:0070382)
- IGF1: located in, ISS

extracellular exosome (cellular component, GO:0070062)
- APOE: located in, ISS

extracellular matrix (cellular component, GO:0031012)
- APOE: located in, ISS

extracellular region (cellular component, GO:0005576)
- ANG: located in, ISS
- IGF1: located in, ISS
- APOE: located in, ISS

extracellular vesicle (cellular component, GO:1903561)
- APOE: located in, ISS

high-density lipoprotein particle (cellular component, GO:0034364)
- APOE: part of, ISS

intermediate-density lipoprotein particle (cellular component, GO:0034363)
- APOE: part of, ISS

low-density lipoprotein particle (cellular component, GO:0034362)
- APOE: part of, ISS

multivesicular body, internal vesicle (cellular component, GO:0097487)
- APOE: located in, ISS

nucleolus (cellular component, GO:0005730)
- ANG: located in, ISS

nucleus (cellular component, GO:0005634)
- ANG: located in, ISS; is active in, ISS

very-low-density lipoprotein particle (cellular component, GO:0034361)
- APOE: part of, ISS

actin filament polymerization (biological process, GO:0030041)
- ANG: involved in, ISS

angiogenesis (biological process, GO:0001525)
- ANG: involved in, ISS

cholesterol efflux (biological process, GO:0033344)
- APOE: involved in, ISS

chylomicron remnant clearance (biological process, GO:0034382)
- APOE: involved in, ISS

cytoplasmic stress granule assembly (biological process, GO:0034063)
- ANG: involved in, ISS

hematopoietic stem cell proliferation (biological process, GO:0071425)
- ANG: involved in, ISS

high-density lipoprotein particle assembly (biological process, GO:0034380)
- APOE: involved in, ISS

insulin-like growth factor receptor signaling pathway (biological process, GO:0048009)
- IGF1: involved in, ISS

intermediate-density lipoprotein particle clearance (biological process, GO:0071831)
- APOE: involved in, ISS

lipoprotein biosynthetic process (biological process, GO:0042158)
- APOE: involved in, ISS

melanosome organization (biological process, GO:0032438)
- APOE: involved in, ISS

negative regulation of amyloid fibril formation (biological process, GO:1905907)
- APOE: involved in, ISS

negative regulation of apoptotic process (biological process, GO:0043066)
- ANG: involved in, ISS
- IGF1: involved in, ISS

negative regulation of release of cytochrome c from mitochondria (biological process, GO:0090201)
- IGF1: involved in, ISS

negative regulation of smooth muscle cell apoptotic process (biological process, GO:0034392)
- IGF1: involved in, ISS

negative regulation of smooth muscle cell proliferation (biological process, GO:0048662)
- ANG: involved in, ISS

negative regulation of translation in response to stress (biological process, GO:0032055)
- ANG: involved in, ISS

neuron projection development (biological process, GO:0031175)
- APOE: involved in, ISS

positive regulation of D-glucose import across plasma membrane (biological process, GO:0046326)
- IGF1: involved in, ISS

positive regulation of MAPK cascade (biological process, GO:0043410)
- IGF1: involved in, ISS

positive regulation of amyloid-beta clearance (biological process, GO:1900223)
- APOE: involved in, ISS

positive regulation of cell population proliferation (biological process, GO:0008284)
- IGF1: involved in, ISS

positive regulation of endothelial cell proliferation (biological process, GO:0001938)
- ANG: involved in, ISS

positive regulation of glycogen biosynthetic process (biological process, GO:0045725)
- IGF1: involved in, ISS

positive regulation of phagocytosis (biological process, GO:0050766)
- APOA2 (Apolipoprotein A-II): involved in, ISS

positive regulation of protein secretion (biological process, GO:0050714)
- ANG: involved in, ISS

protein stabilization (biological process, GO:0050821)
- APOA2: involved in, ISS

rRNA transcription (biological process, GO:0009303)
- ANG: involved in, ISS

response to hypoxia (biological process, GO:0001666)
- ANG: involved in, ISS

signaling (biological process, GO:0023052)
- ANG: involved in, ISS

triglyceride-rich lipoprotein particle clearance (biological process, GO:0071830)
- APOE: involved in, ISS

very-low-density lipoprotein particle clearance (biological process, GO:0034447)
- APOE: involved in, ISS
